Organism: Homo sapiens
Source: DSigDB
Evidence: PubChem bioassay activity

Targets (1):
- ESR1 (estrogen receptor 1): Potency 49.052 uM

Compound: Valeric acid
